# hyperactive egg laying WBPhenotype:0000005

Organism: Caenorhabditis elegans
Source: WormEnrichr library Phenotypes WormBase 2018
Set type: genes associated with a phenotype

Genes (10):
- daf-7 (Dauer larva development regulatory growth factor daf-7)
- eat-16 (RGS domain-containing protein;Regulator of G-protein signaling 7)
- egl-4 (cGMP-dependent protein kinase;cGMP-dependent protein kinase egl-4)
- frpr-3 (G-protein coupled receptors family 1 profile domain-containing protein)
- npr-7 (G-protein coupled receptors family 1 profile domain-containing protein)
- ocrl-1 (Rho-GAP domain-containing protein)
- rsbp-1 (Abi_C domain-containing protein)
- ser-1 (G-protein coupled receptors family 1 profile domain-containing protein)
- unc-103 (Cyclic nucleotide-binding domain-containing protein;Potassium voltage-gated channel unc-103)
- unc-2 (Voltage-dependent calcium channel type A subunit alpha-1)
